# Muller cells, Eye

Organism: Homo sapiens
Source: ScType database
Tissue: Eye

Expressed markers (13):
ALDH1A1, Abca8a, CA8, PRSS56, GLUL, KCNJ2, AQP4, EDN2, APOE, VIM, RLBP1, RGR, PAX6
